Relations of Homo sapiens DPH5 in curated interaction databases, through Pathway Commons

DPH5 interacts with BICD2 (BioGRID) [PMID 28718761]; CCS (BioGRID) [PMID 35831314]; CD2AP (BioGRID) [PMID 26344197]; ENO1 (BioGRID) [PMID 22658674]; GCLC (BioGRID) [PMID 26344197]; HNF4A (BIND) [PMID 14988562]; HNRNPL (BioGRID) [PMID 26344197]; LRRK2 (IntAct/BioGRID) [PMID 31046837]; MOV10 (BioGRID) [PMID 22658674]; MYG1 (BioGRID) [PMID 26344197]; NMD3 (BioGRID) [PMID 26344197]; NUDT2 (BioGRID) [PMID 35831314]; NXF1 (BioGRID) [PMID 22658674]; PARVA (BioGRID) [PMID 26344197]; SFPQ (BioGRID) [PMID 26344197]; SPART (BioGRID) [PMID 26344197]; TOMM70 (IntAct) [PMID 32353859, 32511329, 33060197]; TRIM67 (BioGRID) [PMID 36215168]; UFD1 (BioGRID) [PMID 26344197]; ZYX (BioGRID) [PMID 26344197].